Organism: Drosophila melanogaster
Source: Alliance of Genome Resources disease annotations
Evidence codes: IEA electronic annotation

Associated genes (1):
- AP-1sigma (Adaptor Protein complex 1, sigma subunit): implicated via orthology, IEA based on AP1S1 (Hsa)

Disease: MEDNIK syndrome
A syndrome characterized by mental retardation, enteropathy, deafness, peripheral neuropathy, ichthyosis, and keratoderma. It is cause by homozygous mutation in the AP1S1 gene on chromosome 7q22.
Identifier: DOID:0060483
Synonyms: AP1S1-RELATED CONDITION; EKV3; erythrokeratodermia variabilis 3; erythrokeratodermia variabilis, Kamouraska type; impaired intellectual development, enteropathy, deafness, peripheral neuropathy, ichthyosis, and keratoderma; MEDNIK
Parent terms: is a erythrokeratodermia variabilis; is a syndrome
